MOCS1 (Homo sapiens): relations recorded in curated interaction databases

MOCS1 interacts with ANKRD49 (BioGRID) [PMID 33961781]; BPNT1 (IntAct/BioGRID) [PMID 28514442, 33961781]; CCDC120 (IntAct/BioGRID) [PMID 28514442, 33961781]; CHCHD4 (BioGRID) [PMID 33961781]; COPG1 (BioGRID) [PMID 33961781]; CUL3 (BioGRID) [PMID 35563538]; FCRL4 (IntAct/BioGRID) [PMID 28514442, 33961781]; FKBPL (BioGRID) [PMID 33961781]; GUCY2D (BioGRID) [PMID 33961781]; H2BC9 (IntAct/BioGRID) [PMID 30021884]; HDAC6 (BioGRID) [PMID 33961781]; HINT2 (BioGRID) [PMID 33961781]; HOOK2 (IntAct) [PMID 34882091]; KLHDC3 (IntAct/BioGRID) [PMID 26186194, 28514442, 33961781]; MALSU1 (BioGRID) [PMID 33961781]; MFAP5 (BioGRID) [PMID 33961781]; OXLD1 (IntAct/BioGRID) [PMID 26186194, 28514442, 33961781]; PCNA (IntAct) [PMID 26030842]; PDGFRL (BioGRID) [PMID 33961781]; PF4 (BioGRID) [PMID 33961781]; PI4KB (BioGRID) [PMID 33961781]; PIN1 (BioGRID) [PMID 21988832]; PRAMEF9 (BioGRID) [PMID 33961781]; RAB17 (IntAct/BioGRID) [PMID 26186194, 28514442, 33961781]; RAB8B (IntAct/BioGRID) [PMID 28514442, 33961781].
MOCS1 interacts with RAMP2 (BioGRID) [PMID 33961781]; SSC4D (BioGRID) [PMID 33961781]; TINAG (IntAct/BioGRID) [PMID 28514442, 33961781]; TMF1 (BioGRID) [PMID 33961781]; UROS (IntAct/BioGRID) [PMID 26186194, 28514442, 33961781].